Organism: Homo sapiens
Source: miEAA, GO Annotations indirect mature

microRNAs (543):
hsa-let-7a-2-3p, hsa-let-7a-5p, hsa-let-7b-5p, hsa-let-7c-3p, hsa-let-7c-5p, hsa-let-7d-5p, hsa-let-7e-5p, hsa-let-7f-5p, hsa-let-7g-3p, hsa-let-7g-5p, hsa-let-7i-5p, hsa-miR-1-3p, hsa-miR-101-3p, hsa-miR-103a-3p, hsa-miR-106a-5p, hsa-miR-106b-3p, hsa-miR-106b-5p, hsa-miR-107, hsa-miR-10a-5p, hsa-miR-1179, hsa-miR-1199-5p, hsa-miR-1207-5p, hsa-miR-122-5p, hsa-miR-1224-3p, hsa-miR-1225-3p,
hsa-miR-1226-5p, hsa-miR-1227-3p, hsa-miR-1233-3p, hsa-miR-1238-3p, hsa-miR-124-3p, hsa-miR-1247-3p, hsa-miR-1249-3p, hsa-miR-1249-5p, hsa-miR-1250-3p, hsa-miR-1253, hsa-miR-125a-3p, hsa-miR-125a-5p, hsa-miR-125b-5p, hsa-miR-1266-3p, hsa-miR-1271-5p, hsa-miR-1273h-5p, hsa-miR-128-3p, hsa-miR-1285-3p, hsa-miR-1288-5p, hsa-miR-1293, hsa-miR-1294, hsa-miR-1295b-3p, hsa-miR-1296-5p, hsa-miR-1301-3p, hsa-miR-1303,
hsa-miR-1304-5p, hsa-miR-1305, hsa-miR-130b-5p, hsa-miR-1324, hsa-miR-133a-3p, hsa-miR-1343-5p, hsa-miR-135a-5p, hsa-miR-135b-5p, hsa-miR-139-5p, hsa-miR-141-3p, hsa-miR-141-5p, hsa-miR-142-3p, hsa-miR-142-5p, hsa-miR-143-3p, hsa-miR-144-5p, hsa-miR-145-5p, hsa-miR-1468-3p, hsa-miR-146a-5p, hsa-miR-146b-5p, hsa-miR-1470, hsa-miR-147a, hsa-miR-149-3p, hsa-miR-151a-3p, hsa-miR-153-5p, hsa-miR-155-5p,
hsa-miR-15a-5p, hsa-miR-15b-5p, hsa-miR-16-5p, hsa-miR-17-5p, hsa-miR-181a-5p, hsa-miR-181b-2-3p, hsa-miR-181b-3p, hsa-miR-181b-5p, hsa-miR-181c-5p, hsa-miR-181d-5p, hsa-miR-182-5p, hsa-miR-1827, hsa-miR-186-3p, hsa-miR-186-5p, hsa-miR-187-3p, hsa-miR-18a-5p, hsa-miR-18b-5p, hsa-miR-190a-3p, hsa-miR-191-5p, hsa-miR-1910-3p, hsa-miR-192-5p, hsa-miR-193b-3p, hsa-miR-195-5p, hsa-miR-196a-5p, hsa-miR-196b-3p,
hsa-miR-197-3p, hsa-miR-1976, hsa-miR-199a-5p, hsa-miR-19a-3p, hsa-miR-19b-3p, hsa-miR-200a-3p, hsa-miR-200b-3p, hsa-miR-200c-3p, hsa-miR-202-3p, hsa-miR-204-5p, hsa-miR-20a-5p, hsa-miR-20b-5p, hsa-miR-21-5p, hsa-miR-211-5p, hsa-miR-2115-3p, hsa-miR-214-5p, hsa-miR-215-5p, hsa-miR-216a-3p, hsa-miR-218-5p, hsa-miR-221-3p, hsa-miR-24-3p, hsa-miR-2467-5p, hsa-miR-2682-5p, hsa-miR-26a-5p, hsa-miR-26b-5p,
hsa-miR-27a-3p, hsa-miR-27b-3p, hsa-miR-302a-3p, hsa-miR-302b-3p, hsa-miR-302c-3p, hsa-miR-302d-3p, hsa-miR-302e, hsa-miR-302f, hsa-miR-30a-5p, hsa-miR-30b-3p, hsa-miR-30b-5p, hsa-miR-30c-1-3p, hsa-miR-30c-2-3p, hsa-miR-30c-5p, hsa-miR-30d-5p, hsa-miR-30e-3p, hsa-miR-30e-5p, hsa-miR-31-3p, hsa-miR-31-5p, hsa-miR-3120-3p, hsa-miR-3125, hsa-miR-3126-5p, hsa-miR-3136-5p, hsa-miR-3148, hsa-miR-3149,
hsa-miR-3150a-3p, hsa-miR-3156-5p, hsa-miR-3160-5p, hsa-miR-3163, hsa-miR-3175, hsa-miR-3179, hsa-miR-3180-5p, hsa-miR-3183, hsa-miR-3187-5p, hsa-miR-3192-3p, hsa-miR-3194-5p, hsa-miR-3198, hsa-miR-3202, hsa-miR-320a-3p, hsa-miR-320c, hsa-miR-324-3p, hsa-miR-330-5p, hsa-miR-331-3p, hsa-miR-331-5p, hsa-miR-335-3p, hsa-miR-335-5p, hsa-miR-33a-3p, hsa-miR-340-5p, hsa-miR-342-5p, hsa-miR-34a-3p,
hsa-miR-34a-5p, hsa-miR-34b-5p, hsa-miR-3611, hsa-miR-3613-3p, hsa-miR-3614-5p, hsa-miR-363-5p, hsa-miR-3646, hsa-miR-3654, hsa-miR-3671, hsa-miR-3674, hsa-miR-3681-3p, hsa-miR-3681-5p, hsa-miR-3689a-3p, hsa-miR-3689b-3p, hsa-miR-3689c, hsa-miR-3689d, hsa-miR-3690, hsa-miR-3691-5p, hsa-miR-3714, hsa-miR-371a-5p, hsa-miR-372-3p, hsa-miR-373-3p, hsa-miR-374a-5p, hsa-miR-376b-5p, hsa-miR-376c-5p,
hsa-miR-377-3p, hsa-miR-377-5p, hsa-miR-378a-3p, hsa-miR-378b, hsa-miR-378c, hsa-miR-378d, hsa-miR-378e, hsa-miR-378f, hsa-miR-378h, hsa-miR-378i, hsa-miR-383-3p, hsa-miR-383-5p, hsa-miR-3914, hsa-miR-3916, hsa-miR-3940-3p, hsa-miR-3943, hsa-miR-3960, hsa-miR-409-3p, hsa-miR-410-3p, hsa-miR-411-5p, hsa-miR-422a, hsa-miR-423-3p, hsa-miR-423-5p, hsa-miR-424-3p, hsa-miR-424-5p,
hsa-miR-425-3p, hsa-miR-4252, hsa-miR-4254, hsa-miR-4266, hsa-miR-4279, hsa-miR-4282, hsa-miR-4284, hsa-miR-4287, hsa-miR-429, hsa-miR-4292, hsa-miR-4308, hsa-miR-4309, hsa-miR-4310, hsa-miR-4313, hsa-miR-4319, hsa-miR-4325, hsa-miR-4420, hsa-miR-4422, hsa-miR-4423-5p, hsa-miR-4434, hsa-miR-4438, hsa-miR-4439, hsa-miR-4446-5p, hsa-miR-4452, hsa-miR-4457,
hsa-miR-4458, hsa-miR-4464, hsa-miR-4467, hsa-miR-4470, hsa-miR-4473, hsa-miR-4476, hsa-miR-4477a, hsa-miR-4483, hsa-miR-4497, hsa-miR-449c-5p, hsa-miR-4500, hsa-miR-4502, hsa-miR-4503, hsa-miR-4504, hsa-miR-4505, hsa-miR-450b-3p, hsa-miR-4510, hsa-miR-4513, hsa-miR-4516, hsa-miR-4519, hsa-miR-4524a-5p, hsa-miR-4524b-5p, hsa-miR-4530, hsa-miR-4537, hsa-miR-4539,
hsa-miR-455-3p, hsa-miR-455-5p, hsa-miR-4633-5p, hsa-miR-4635, hsa-miR-4639-5p, hsa-miR-4651, hsa-miR-4653-3p, hsa-miR-4664-5p, hsa-miR-4667-3p, hsa-miR-4668-5p, hsa-miR-4671-3p, hsa-miR-4676-5p, hsa-miR-4678, hsa-miR-4680-3p, hsa-miR-4680-5p, hsa-miR-4682, hsa-miR-4685-3p, hsa-miR-4695-5p, hsa-miR-4703-3p, hsa-miR-4709-3p, hsa-miR-4710, hsa-miR-4711-3p, hsa-miR-4713-3p, hsa-miR-4715-3p, hsa-miR-4717-3p,
hsa-miR-4722-5p, hsa-miR-4723-3p, hsa-miR-4728-5p, hsa-miR-4731-5p, hsa-miR-4732-5p, hsa-miR-4735-3p, hsa-miR-4735-5p, hsa-miR-4746-3p, hsa-miR-4748, hsa-miR-4752, hsa-miR-4753-3p, hsa-miR-4755-5p, hsa-miR-4760-3p, hsa-miR-4762-3p, hsa-miR-4762-5p, hsa-miR-4768-3p, hsa-miR-4768-5p, hsa-miR-4775, hsa-miR-4777-3p, hsa-miR-4786-3p, hsa-miR-4789-3p, hsa-miR-4797-5p, hsa-miR-4802-3p, hsa-miR-485-5p, hsa-miR-491-5p,
hsa-miR-493-5p, hsa-miR-496, hsa-miR-497-3p, hsa-miR-497-5p, hsa-miR-5006-3p, hsa-miR-5008-5p, hsa-miR-500a-3p, hsa-miR-5010-3p, hsa-miR-502-5p, hsa-miR-503-5p, hsa-miR-504-5p, hsa-miR-5088-3p, hsa-miR-5089-5p, hsa-miR-511-5p, hsa-miR-512-3p, hsa-miR-513a-5p, hsa-miR-5189-5p, hsa-miR-5197-3p, hsa-miR-5197-5p, hsa-miR-519d-3p, hsa-miR-520a-3p, hsa-miR-520b-3p, hsa-miR-520c-3p, hsa-miR-520d-3p, hsa-miR-520e-3p,
hsa-miR-520f-3p, hsa-miR-520g-3p, hsa-miR-520h, hsa-miR-526b-3p, hsa-miR-532-5p, hsa-miR-539-5p, hsa-miR-542-3p, hsa-miR-545-3p, hsa-miR-548ac, hsa-miR-548aj-5p, hsa-miR-548au-3p, hsa-miR-548aw, hsa-miR-548bb-3p, hsa-miR-548d-3p, hsa-miR-548f-5p, hsa-miR-548g-5p, hsa-miR-548h-3p, hsa-miR-548m, hsa-miR-548x-5p, hsa-miR-548z, hsa-miR-551b-5p, hsa-miR-5586-3p, hsa-miR-5589-3p, hsa-miR-5589-5p, hsa-miR-5590-3p,
hsa-miR-5683, hsa-miR-5692a, hsa-miR-5693, hsa-miR-5696, hsa-miR-5703, hsa-miR-574-3p, hsa-miR-574-5p, hsa-miR-575, hsa-miR-5787, hsa-miR-579-3p, hsa-miR-589-3p, hsa-miR-590-3p, hsa-miR-592, hsa-miR-599, hsa-miR-605-3p, hsa-miR-605-5p, hsa-miR-607, hsa-miR-6073, hsa-miR-608, hsa-miR-6080, hsa-miR-6081, hsa-miR-6083, hsa-miR-6086, hsa-miR-612, hsa-miR-6124,
hsa-miR-6127, hsa-miR-6129, hsa-miR-6130, hsa-miR-6133, hsa-miR-6134, hsa-miR-615-3p, hsa-miR-6165, hsa-miR-618, hsa-miR-619-5p, hsa-miR-633, hsa-miR-638, hsa-miR-642a-3p, hsa-miR-642a-5p, hsa-miR-642b-3p, hsa-miR-646, hsa-miR-648, hsa-miR-6499-3p, hsa-miR-6501-5p, hsa-miR-6506-5p, hsa-miR-6511a-5p, hsa-miR-6514-3p, hsa-miR-6516-5p, hsa-miR-664b-3p, hsa-miR-665, hsa-miR-668-3p,
hsa-miR-670-3p, hsa-miR-6717-5p, hsa-miR-6721-5p, hsa-miR-6726-3p, hsa-miR-6732-3p, hsa-miR-6737-5p, hsa-miR-6740-5p, hsa-miR-6745, hsa-miR-6746-5p, hsa-miR-6747-5p, hsa-miR-6748-5p, hsa-miR-675-5p, hsa-miR-6751-3p, hsa-miR-6753-3p, hsa-miR-6756-5p, hsa-miR-6758-5p, hsa-miR-6760-5p, hsa-miR-6763-5p, hsa-miR-6765-5p, hsa-miR-6766-5p, hsa-miR-6769a-5p, hsa-miR-6769b-3p, hsa-miR-6769b-5p, hsa-miR-6771-5p, hsa-miR-6777-3p,
hsa-miR-6779-5p, hsa-miR-6780a-5p, hsa-miR-6783-5p, hsa-miR-6784-5p, hsa-miR-6785-5p, hsa-miR-6788-5p, hsa-miR-6791-5p, hsa-miR-6792-5p, hsa-miR-6797-5p, hsa-miR-6799-5p, hsa-miR-6807-5p, hsa-miR-6808-5p, hsa-miR-6809-3p, hsa-miR-6811-3p, hsa-miR-6812-5p, hsa-miR-6817-3p, hsa-miR-6818-5p, hsa-miR-6819-5p, hsa-miR-6825-5p, hsa-miR-6830-3p, hsa-miR-6832-3p, hsa-miR-6832-5p, hsa-miR-6833-3p, hsa-miR-6835-3p, hsa-miR-6838-5p,
hsa-miR-6840-3p, hsa-miR-6844, hsa-miR-6847-3p, hsa-miR-6849-5p, hsa-miR-6851-3p, hsa-miR-6851-5p, hsa-miR-6853-5p, hsa-miR-6855-3p, hsa-miR-6856-5p, hsa-miR-6857-3p, hsa-miR-6858-3p, hsa-miR-6859-5p, hsa-miR-6860, hsa-miR-6867-5p, hsa-miR-6869-5p, hsa-miR-6872-3p, hsa-miR-6873-3p, hsa-miR-6875-3p, hsa-miR-6875-5p, hsa-miR-6876-5p, hsa-miR-6878-5p, hsa-miR-6880-5p, hsa-miR-6883-5p, hsa-miR-6884-5p, hsa-miR-6885-3p,
hsa-miR-6886-3p, hsa-miR-6888-5p, hsa-miR-6890-5p, hsa-miR-6893-5p, hsa-miR-7-5p, hsa-miR-7106-5p, hsa-miR-7107-3p, hsa-miR-7110-3p, hsa-miR-7111-3p, hsa-miR-7114-5p, hsa-miR-7150, hsa-miR-7151-3p, hsa-miR-7152-5p, hsa-miR-7157-5p, hsa-miR-7158-3p, hsa-miR-744-3p, hsa-miR-769-3p, hsa-miR-7843-3p, hsa-miR-7847-3p, hsa-miR-7977, hsa-miR-8053, hsa-miR-8055, hsa-miR-8056, hsa-miR-8065, hsa-miR-8072,
hsa-miR-8081, hsa-miR-8485, hsa-miR-875-5p, hsa-miR-877-3p, hsa-miR-877-5p, hsa-miR-887-3p, hsa-miR-887-5p, hsa-miR-892b, hsa-miR-9-5p, hsa-miR-922, hsa-miR-92a-1-5p, hsa-miR-92a-2-5p, hsa-miR-93-5p, hsa-miR-939-3p, hsa-miR-939-5p, hsa-miR-940, hsa-miR-96-5p, hsa-miR-98-5p

microRNA set: positive regulation of interleukin-2 production (GO:0032743)
